Organism: Bos taurus
Source: Gene Ontology annotations
Aspect: biological process
Evidence codes: IEA electronic annotation

Genes annotated directly (3):
- VPS51 (VPS51 subunit of GARP complex): involved in, IEA
- SLC6A4 (solute carrier family 6 member 4): involved in, IEA
- PAFAH1B1 (platelet activating factor acetylhydrolase 1b regulatory subunit 1): involved in, IEA

Further genes annotated to more specific terms (2):
SMO TUBA1A

GO term: brain morphogenesis
The process in which the anatomical structures of the brain are generated and organized. The brain is one of the two components of the central nervous system and is the center of thought and emotion. It is responsible for the coordination and control of bodily activities and the interpretation of information from the senses (sight, hearing, smell, etc.).
Identifier: GO:0048854
Parent terms: is a animal organ morphogenesis; part of brain development
Child terms with annotated genes: forebrain morphogenesis (2)
